# ZNF235 (zinc finger protein 235)

Organism: Homo sapiens
Source: ChEA3 tissue library, pancreas
Content: genes co-expressed with the factor in samples of this tissue

Co-expressed genes (300):
PPWD1, GTF2E1, PMS1, GIN1, ZNF613, ZNF443, ZNF547, ZNF227, CEP19, MAK16, ANKRD31, CAPZA1, SLF1, GLMN, SUV39H2, PARG, FANCB, ZNF17, CPSF3, FANCM, TAF1A, MRPS9, NOL11, VRK1, ZNF559-ZNF177,
UTP15, ZNF879, TMEM81, TENT2, HPS5, NUP35, TFAM, PTCD3, OXNAD1, SLC35G1, ZBTB35, ZNF14, NFYB, C18orf54, NIFK, RARS1, ZNF45, PDHX, NUP54, C5orf34, MRPL35, ZMYM1, SET, LIN9, CCDC77,
MBLAC2, ZNF57, PARPBP, POLR1F, ZNF182, HENMT1, LYAR, KATNA1, NOC3L, PMS2P7, DCUN1D1, ORC3, TTC1, FANCL, NEIL3, RIOK1, FASTKD3, ANP32E, PSMC3IP, CEP78, ERCC8, ZNF30, ANAPC4, DNA2, ZNF177,
FBXO5, CEP57L1, SKA2, OMA1, FAM216A, UMPS, METTL4, RBAK, GPHRB, POLR3C, ZC3H15, DCP2, CARNMT1, FOXN2, WDCP, TRMT10C, MB21D2, PKD1L1, CENPK, PBK, ZNF222, DDX47, NPM1P9, KNSTRN, NVL,
XRCC4, RNF34, CEP192, TRNT1, CCDC43, ZNF184, ZKSCAN4, USP1, CEP70, ZNF484, ORC2, TPRG1, ZNF594, RAPGEF6, ZNF180, CLNS1A, CCDC138, CKS2, G2E3, LRRC40, MRPS30, TIGAR, ZSCAN16, ACTL6A, ASTE1,
CENPQ, TRIM55, MEMO1, ZNF449, RBM45, DBF4, PTTG1, TRMT61B, ZBED8L, SNRNP40, SLC16A1, ZNF343, RAP2B, PDHA1, GFM2, MRPS22, NDC80, WDR75, DNAJA2, RFC3, CCDC190, EED, CCDC134, HARS2, RECQL,
SRSF7, HAUS1, DCUN1D4, ORC5, TAS2R19, ZC3HC1, EDRF1, RPF2, WDR12, ZNF286A, SPRTN, DPYD, RPS23, AC083899.3, KRT18P31, RAD54B, CDKN3, CRNKL1, NEDD1, HAUS6, AMD1, TRMT11, CCNB2, PHAX, ZFX,
PPIA, ZNF852, ZNF485, POLE2, SAR1A, UCHL5, PRMT3, RP11-640N20.6, H3C3, CDCA2, INTS13, CHCHD3, ZNF887P, PAK1IP1, GTF2H2C_2, RFC4, PDSS1, AIRIM, TAF5, SEC22A, TRIM60P18, OBI1, CDC23, ZCCHC4, RPP40,
STMN1, RP11-114H23.3, TMLHE, STRADB, TIMM8A, ECD, DNAH14, RP11-474G23.1, S1PR5, ZCCHC9, PMS2P1, MRPL39, CDC123, PSMA2, ZNF845, STYX, MINDY3, NIP7, WDR41, SF3A3, CDK7, CCNB1, AFG1L, ALG10, NAE1,
CENPW, CENPN, AKR1E2, SCO1, YARS2, RINT1, RP11-381E24.1, ZFP30, CACYBP, ZNF155, PEX3, ZWILCH, HCN1, PSMD4, EIF3M, YY2, KIAA1586, LRR1, MAD2L1, PBDC1, ZNF75D, MND1, TNFSF4, C1QBP, ABCA11P,
GMPS, RP11-38C17.1, RBL1, HSPA14, SRGN, SCML2, EXOSC3, ASF1A, EBNA1BP2, HSPA4, DPH6, BLOC1S5, NEK2, NUDT19, RMI1, CKAP2, COPS3, ZKSCAN5, ZSCAN20, CDKL3, KPNA2, NOP58, TSACC, BTF3L4P2, CCNE2,
DDX20, UBA3, RTN4IP1, RTTN, ZGRF1, MSH2, SRRM1P2, PUS7, RPS6P25, CCSAP, ZNF79, ITGB3BP, OSGEPL1, PRIM1, KLHL10, OIP5, TXNL4B, BRIP1, TAF4B, TRA2A, FIGNL1, DYNLT2, WRN, ALKBH8, TIMCC
